thrombophilia
Homo sapiens, DISEASES (Jensen lab), knowledge channel; confidence from 1 to 5

A blood coagulation disease that is characterized by an increased tendency to form clots.

Identifier: DOID:2452
Synonyms: hypercoagulabilities; hypercoagulability; hypercoagulability state; thrombophilias
Parent terms: is a blood coagulation disease
Child terms with annotated genes: thrombophilia due to thrombin defect (1); thrombotic thrombocytopenic purpura (1); prothrombin deficiency (1); protein S deficiency (1); antithrombin III deficiency (1); protein C deficiency (1)

Genes annotated directly (5):
- ADAMTS13 (ADAM metallopeptidase with thrombospondin type 1 motif 13): confidence 5, MedlinePlus
- F2 (coagulation factor II, thrombin): confidence 5, MedlinePlus | confidence 4, UniProtKB-KW
- PROC (protein C, inactivator of coagulation factors Va and VIIIa): confidence 5, MedlinePlus | confidence 4, UniProtKB-KW
- PROS1 (protein S): confidence 5, MedlinePlus | confidence 4, UniProtKB-KW
- SERPINC1 (serpin family C member 1): confidence 5, MedlinePlus

Genes annotated directly: confidence 4, UniProtKB-KW (5):
- F5 (coagulation factor V)
- F9 (coagulation factor IX)
- HRG (histidine rich glycoprotein)
- PLG (plasminogen)
- THBD (thrombomodulin)
